PMC5519084 F5
Homo sapiens, Enrichr library PFOCR Pathways 2023

Study: PMC5519084
Set type: genes read from a pathway figure of a published paper
Resource: https://pfocr.wikipathways.org/

Genes (10):
SF1, PI3, JUND, SP1, CREB1, STAT3, GATA2, ATF2, JUNB, CRTC2
